demethylmenaquinone methyltransferase activity
Pseudomonas aeruginosa PAO1, Gene Ontology annotations

Catalysis of the reaction: a 2-demethylmenaquinol + S-adenosyl-L-methionine = a menaquinol + H+ + S-adenosyl-L-homocysteine. Reaction substrates can have varying polyprenyl side chain length.

Identifier: GO:0043770
Parent terms: is a methyltransferase activity
Aspect: molecular function
Evidence codes: IEA electronic annotation

Genes annotated directly (1):
- ubiE (ubiquinone/menaquinone biosynthesis methyltransferase): enables, IEA
